Organism: Homo sapiens
Source: PanelApp Australia gene panels (green: diagnostic grade; amber: borderline; red: low evidence) (part 1 of 2)

Genes on the panel (260):
- GAN: red, (biallelic; Giant axonal neuropathy-1, MIM#256850)
- MLC1: green, (biallelic; Megalencephalic leukoencephalopathy with subcortical cysts, MIM#	604004) PMID:11254442 PMID:21419380 | amber, (biallelic; Megalencephalic leukoencephalopathy with subcortical cysts (MLC); General Leukodystrophy & Mitochondrial Leukoencephalopathy) PMID:11254442 PMID:21419380
- NDUFS2: green, (biallelic; Mitochondrial complex I disorders; Leigh syndrome)
- HSD17B4: green, (biallelic; General Leukodystrophy & Mitochondrial Leukoencephalopathy; Peroxisome-Associated Disorders & Zellweger Syndrome)
- PEX7 (peroxisomal biogenesis factor 7): green, (biallelic; Peroxisome biogenesis disorder 9B, 614879)
- BCS1L (BCS1 ubiquinol-cytochrome c reductase complex chaperone): green, (biallelic; Mitochondrial complex III disorders; Mitochondrial Leukoencephalopathy)
- SPG11 (SPG11 vesicle trafficking associated, spatacsin): green, (biallelic; Spastic paraplegia 11, autosomal recessive, MIM#	604360) PMID:18067136; (biallelic; Charcot-Marie-Tooth disease, axonal, type 2X, 616668; Spastic paraplegia 11, autosomal recessive, MIM#604360) PMID:18067136
- ERCC3: red, (biallelic; Trichothiodystrophy 2, photosensitive 616390)
- EIF2AK2: green, (monoallelic; Intellectual disability; white matter abnormalities) PMID:32197074
- PEX10: green, (biallelic; Peroxisome biogenesis disorder 6B, 614871)
- CSF1R: green, (monoallelic; Leukoencephalopathy, diffuse hereditary, with spheroids, 221820)
- KARS1: green, (biallelic; Leukoencephalopathy with or without deafness (LEPID), MIM#619147) PMID:30737337 PMID:31116475
- ACTA2 (actin alpha 2, smooth muscle): green, (monoallelic; multisystemic smooth muscle dysfunction syndrome MONDO:0013452) PMID:29300374
- CLPP: green, (biallelic; Perrault syndrome 3, MIM#614129) PMID:27899912
- ELOVL1: green, (monoallelic; Ichthyotic keratoderma, spasticity, hypomyelination, and dysmorphic facies, MIM# 618527) PMID:29496980 PMID:32123819
- SPG7: amber, (both monoallelic and biallelic; Spastic paraplegia 7, autosomal recessive 607259) PMID:20108356 PMID:17646629
- ADAR: green, (biallelic; Aicardi-Goutieres syndrome 6, 615010); (biallelic; Aicardi-Goutieres syndrome 6, MIM#	615010)
- DGUOK: green, (biallelic; General Leukodystrophy & Mitochondrial Leukoencephalopathy; Mitochondrial Leukoencephalopathy)
- PPT1: amber, (biallelic; Ceroid lipofuscinosis, neuronal, 1 256730) PMID:5706364 PMID:8576553
- SAMHD1: green, (biallelic; Aicardi-Goutieres syndrome 5, 612952) PMID:19525956; (biallelic; Aicardi-Goutieres syndrome 5, MIM#	612952) PMID:19525956
- AIMP2: red, (biallelic; Leukodystrophy, hypomyelinating, 17 618006) PMID:29215095
- PEX3: green, (biallelic; Peroxisome biogenesis disorder 10A (Zellweger), 614882; ?Peroxisome biogenesis disorder 10B, 617370)
- GLB1: green, (biallelic; GM1-gangliosidosis, type I, MIM#	230500; GM1-gangliosidosis, type II, MIM#	230600) PMID:25691190; (biallelic; GM1-gangliosidosis, type III, MIM#230650; white matter abnormality)
- RNASEH2A (ribonuclease H2 subunit A): green, (biallelic; Aicardi-Goutieres syndrome 4, MIM#	610333) PMID:16845400 PMID:23592335; (biallelic; Aicardi-Goutieres syndrome 4, 610333)
- TMEM63A: green, (monoallelic; Leukodystrophy, hypomyelinating, 19, transient infantile 618688) PMID:31587869
- PHGDH: red, (biallelic; Neu-Laxova syndrome 1 256520; Phosphoglycerate dehydrogenase deficiency 601815)
- RNF216: amber, (biallelic; Cerebellar ataxia and hypogonadotropic hypogonadism, 212840) PMID:28334938 PMID:26250479
- GRN: green, (monoallelic; GRN-related frontotemporal lobar degeneration with Tdp43 inclusions MONDO:0011842) PMID:36970046 PMID:36632182
- SLC35B2: amber, (biallelic; Leukodystrophy, MONDO:0019046, SLC35B2-related) PMID:35325049
- COQ2: green, (biallelic; Mitochondrial Leukoencephalopathy; General Leukodystrophy & Mitochondrial Leukoencephalopathy)
- ANXA11: amber, (monoallelic; Inclusion body myopathy and brain white matter abnormalities, MIM# 619733) PMID:34048612
- SNORD118: green, (biallelic; 614561; Leukoencephalopathy, brain calcifications and cysts, 614561) PMID:27571260; (biallelic; Leukoencephalopathy, brain calcifications, and cysts	614561) PMID:27571260
- POLR1C: green, (biallelic; Leukodystrophy, hypomyelinating, 11, MIM#	616494) PMID:26151409 PMID:32042905; (biallelic; Leukodystrophy, hypomyelinating, 11, MIM# 616494) PMID:26151409 PMID:32042905
- NDUFV2 (NADH:ubiquinone oxidoreductase core subunit V2): green, (biallelic; Mitochondrial complex I deficiency, nuclear type 7	(MIM#618229)) PMID:33811136
- SURF1: green, (biallelic; Leigh syndrome, due to COX IV deficiency; Mitochondrial Leukoencephalopathy)
- TMEM163: green, (monoallelic; Hypomyelinating leukodystrophy, MONDO:0019046)
- STXBP2: red, (biallelic; Hemophagocytic lymphohistiocytosis, familial, 5 613101)
- CLCN2 (chloride voltage-gated channel 2): green, (biallelic; Leukoencephalopathy with ataxia, 615651) PMID:23707145; (biallelic; Leukoencephalopathy with ataxia, MIM#	615651) PMID:23707145
- NUBPL: green, (biallelic; Mitochondrial complex I deficiency; Mitochondrial Leukoencephalopathy)
- LSM7 (LSM7 homolog, U6 small nuclear RNA and mRNA degradation associated): amber, (biallelic; Leukodystrophy and cerebellar atrophy, MIM# 621191) PMID:39420558
- COL4A1: green, (monoallelic; Angiopathy, hereditary, with nephropathy, aneurysms, and muscle cramps, 611773; Brain small vessel disease with or without ocular anomalies, 175780)
- FOLR1: green, (biallelic; Neurodegeneration due to cerebral folate transport deficiency 613068)
- C1R: green, (monoallelic; Ehlers-Danlos syndrome, periodontal type, 1 (MIM# 130080); Leukodystrophy - adult onset) PMID:8958339 PMID:30535813
- IBA57: green, (biallelic; Multiple mitochondrial dysfunctions syndrome 3, MIM#615330) PMID:23462291 PMID:25971455
- FIG4: green, (biallelic; Charcot-Marie-Tooth disease, type 4J 611228; Yunis-Varon syndrome 216340) PMID:30740813 PMID:29688489
- DEGS1: green, (biallelic; Leukodystrophy, hypomyelinating, 18 618404)
- POLG2: amber, (monoallelic; Progressive external ophthalmoplegia with mitochondrial DNA deletions, autosomal dominant 4 610131) PMID:25655951
- ENTPD1: green, (biallelic; Spastic paraplegia 64, autosomal recessive, MIM# 615683) PMID:35471564
- ZNF319: red, (biallelic; Leukodystrophy, MONDO:0019046, ZNF319-related) PMID:40820230
- COX15 (cytochrome c oxidase assembly factor COX15): green, (biallelic; Mitochondrial Leukoencephalopathy; Mitochondrial complex IV disorders)
- POLR3K: green, (biallelic; POLR3-related leukodystrophy MONDO:0700282) PMID:30584594 PMID:33659930
- TPP2 (tripeptidyl peptidase 2): green, (biallelic; Immunodeficiency 78 with autoimmunity and developmental delay, MIM# 619220) PMID:25414442
- NDUFAF1: green, (biallelic; Mitochondrial Leukoencephalopathy)
- NDUFAF3: green, (biallelic; Mitochondrial complex I deficiency 252010)
- POLR1A: amber, (biallelic; Leukodystrophy, hypomyelinating, 27, MIM# 620675) PMID:28051070 PMID:36917474
- GBE1: green, (biallelic; Polyglucosan body disease, adult form, 263570)
- FUCA1: green, (biallelic; Fucosidosis; General Leukodystrophy & Mitochondrial Leukoencephalopathy)
- SLC13A5: amber, (biallelic; Epileptic encephalopathy, early infantile, 25 615905) PMID:27913086
- NAXE: green, (biallelic; Encephalopathy, progressive, early-onset, with brain edema and/or leukoencephalopathy, MIM#617186) PMID:27122014 PMID:27616477
- GPRC5B: green, (monoallelic; Megalencephalic leukoencephalopathy with subcortical cysts 3 MIM#620447) PMID:37143309
- HMGCL: green, (biallelic; HMG-CoA lyase deficiency, 246450) PMID:11461194
- PC: green, (biallelic; Pyruvate carboxylase deficiency, MIM#266150)
- POLG: green, (biallelic; Mitochondrial DNA depletion syndrome 4B (MNGIE type)        613662; Mitochondrial recessive ataxia syndrome (includes SANDO and SCAE)        607459); (biallelic; Mitochondrial DNA depletion syndrome 4B (MNGIE type), MIM# 613662)
- SPART: green, (biallelic; Troyer syndrome 275900) PMID:28875386 PMID:15372254
- RRM2B: green, (biallelic; Mitochondrial DNA depletion syndrome 8A (encephalomyopathic type with renal tubulopathy) 612075; Mitochondrial DNA depletion syndrome 8B (MNGIE type) 612075)
- CNP: amber, (biallelic; Leukodystrophy, hypomyelinating, 20, MIM# 619071) PMID:32128616 PMID:12590258
- ERCC8: green, (biallelic; Cockayne Syndrome; UV-sensitive syndrome)
- GJA1: green, (both monoallelic and biallelic; Hereditary spastic paraplegia; Oculodentodigital dysplasia, 164200, Oculodentodigital dysplasia, autosomal recessive, 257850) PMID:31023660
- SDHA: green, (biallelic; Mitochondrial respiratory chain complex II deficiency, MIM#252011)
- ABCC9: amber, (biallelic; Intellectual disability and myopathy syndrome, MIM# 619719) PMID:31575858
- NDUFS4: green, (biallelic; Mitochondrial complex I deficiency; Mitochondrial complex I disorders)
- ACOX1: green, (both monoallelic and biallelic; Peroxisomal acyl-CoA oxidase deficiency, MIM# 264470; Mitchell syndrome, MIM# 618960)
- SCO2 (synthesis of cytochrome C oxidase 2): green, (biallelic; Cardioencephalomyopathy, fatal infantile, due to cytochrome c oxidase deficiency 1 604377)
- ABCD1: green, (x-linked; Adrenoleukodystrophy, MIM#	300100); (x-linked; Adrenoleukodystrophy, Adrenomyeloneuropathy, adult, 300100)
- CYP7B1: green, (biallelic; Spastic paraplegia 5A, autosomal recessive, MIM#	270800) PMID:24117163 PMID:19439420; (biallelic; Spastic paraplegia 5A, autosomal recessive 270800) PMID:24117163 PMID:19439420
- HTRA1: green, (both monoallelic and biallelic; Cerebral arteriopathy, autosomal dominant, with subcortical infarcts and leukoencephalopathy, type 2, 616779; CARASIL syndrome, 600142)
- UFM1: green, (biallelic; Leukodystrophy, hypomyelinating, 14 617899) PMID:29868776
- CTC1: green, (biallelic; Cerebroretinal microangiopathy with calcifications and cysts, MIM#	612199) PMID:22267198 PMID:22387016 | amber, (biallelic; Cerebroretinal microangiopathy with calcifications and cysts, 612199) PMID:22267198 PMID:22387016
- RNF220: green, (biallelic; Leukodystrophy, hypomyelinating, 23, with ataxia, deafness, liver dysfunction, and dilated cardiomyopathy, MIM# 619688; Leukodystrophy) PMID:33964137 PMID:10881263
- GJC2: green, (biallelic; Leukodystrophy, hypomyelinating, 2, 608804,); (biallelic; Leukodystrophy, hypomyelinating, 2, MIM#	608804) PMID:22669416 PMID:24374284
- WARS1: green, (biallelic; Neurodevelopmental disorder withmicrocephaly and speech delay, with or without brain abnormalities,MIM# 620317)
- AARS1: green, (biallelic; Epileptic encephalopathy, early infantile, 29, MIM#616339) PMID:28493438 PMID:25817015 | amber, (monoallelic; Leukoencephalopathy, hereditary diffuse, with spheroids 2, MIM# 619661) PMID:31775912
- VPS11: green, (biallelic; Leukodystrophy, hypomyelinating, 12, MIM#616683) PMID:27120463 PMID:26307567
- PEX11B: green, (biallelic; ?Peroxisome biogenesis disorder 14B, 614920)
- PAH: green, (biallelic; Phenylketonuria, [Hyperphenylalaninemia, non-PKU mild], 261600) PMID:31636599 PMID:32141105
- TMEM106B: green, (monoallelic; Leukodystrophy, hypomyelinating 16, MIM#617964)
- TUBB4A: green, (monoallelic; Leukodystrophy, hypomyelinating, 6, MIM#612438) PMID:28791129; (monoallelic; Leukodystrophy, hypomyelinating, 6, MIM#	612438) PMID:24850488 PMID:23582646
- PSAP: green, (biallelic; Metachromatic leukodystrophy due to SAP-b deficiency, MIM#	249900); (biallelic; Metachromatic leukodystrophy due to SAP-b deficiency, 249900; Krabbe disease, atypical, 611722) PMID:26462614
- PEX1: green, (biallelic; Peroxisome biogenesis disorder 1B (NALD/IRD), 601539)
- C2orf69: green, (biallelic; Combined oxidative phosphorylation deficiency-53 (COXPD53), MIM#619423) PMID:34038740 PMID:33945503
- GJB1: green, (x-linked; Charcot-Marie-Tooth neuropathy, X-linked dominant, 1, 302800; Reversible posterior leukoencephalopathy) PMID:31842800
- SLC16A2: green, (x-linked; Allan-Herndon-Dudley syndrome, MIM# 300523; Hypomyelination) PMID:15980113 PMID:31410843
- PRF1: red, (biallelic; Hemophagocytic lymphohistiocytosis, familial, 2 603553) PMID:23443029 PMID:21959744
- ACER3: green, (biallelic; Leukodystrophy, progressive, early childhood-onset, OMIM:617762) PMID:32816236 PMID:26792856
- TUFM: green, (biallelic; Combined oxidative phosphorylation deficiency 4, MIM# 610678; Mitochondrial Leukoencephalopathy) PMID:28132884 PMID:26741492
- PI4KA: green, (biallelic; Neurodevelopmental syndrome with hypomyelinating leukodystrophy)
- TOMM70: amber, (monoallelic; Leukodystrophy, MONDO:0019046, TOMM70-related) PMID:32356556
- SPG21: green, (biallelic; Mast syndrome 248900) PMID:14564668
- GCDH: amber, (biallelic; Glutaric aciduria, type I, MIM#231670)
- EIF2B2: green, (biallelic; Leukoencephalopathy with vanishing white matter MONDO:0011380) PMID:20301435; (biallelic; Leukoencephalopathy with vanishing white matter, MIM#	603896)
- HYCC1 (hyccin PI4KA lipid kinase complex subunit 1): green, (biallelic; Hypomyelination and Congenital Cataract; Leukodystrophy, hypomyelinating, 5, 610532)
- POLR3A (RNA polymerase III subunit A): green, (biallelic; Leukodystrophy, hypomyelinating, 7, with or without oligodontia and/or hypogonadotropic hypogonadism, 607694) PMID:31306222; (biallelic; POLR3A-related disorder MONDO:0700276) PMID:21855841
- RNASET2: green, (biallelic; Leukoencephalopathy, cystic, without megalencephaly, MIM#	612951) PMID:19525954 | amber, (biallelic; Leukoencephalopathy, cystic, without megalencephaly, 612951) PMID:19525954
- AIMP1 (aminoacyl tRNA synthetase complex interacting multifunctional protein 1): green, (biallelic; Leukodystrophy, hypomyelinating, 3 260600)
- MAPT: green, (monoallelic; semantic dementia	MONDO:0010857) PMID:33802612 PMID:36970046
- TACO1: green, (biallelic; Mitochondrial Leukoencephalopathy) | red, (biallelic; Leukoencephalopathy, adult onset) PMID:33709035
- ASPA: green, (biallelic; Canavan disease, MIM#	271900); (biallelic; General Leukodystrophy & Mitochondrial Leukoencephalopathy; Canavan disease, MIM# 271900) PMID:25655951
- PRNP: green, (monoallelic; fatal familial insomnia MONDO:0010808) PMID:25220284 PMID:24252267
- LMNB1: green, (monoallelic; Leukodystrophy, adult-onset, autosomal dominant, MIM# 169500; Leukodystrophy, demyelinating, adult-onset, autosomal dominan, atypical, MIM#621061) PMID:16951681 PMID:30842973
- GTF2H5: red, (biallelic; Trichothiodystrophy 3, photosensitive 616395)
- ERCC2: amber, (biallelic; Trichothiodystrophy 1, photosensitive 601675) PMID:29451896
- PLP1 (proteolipid protein 1): green, (x-linked; Pelizaeus-Merzbacher disease, 312080) PMID:16130097; (x-linked; Pelizaeus-Merzbacher disease, MIM#	312080)
- GALC: green, (biallelic; Krabbe disease, MIM#	245200); (biallelic; Krabbe disease, 245200)
- L2HGDH: green, (biallelic; L-2-hydroxyglutaric aciduria, MIM#	236792); (biallelic; L-2-hydroxyglutaric aciduria, 236792) PMID:10399870
- ALDH3A2 (aldehyde dehydrogenase 3 family member A2): green, (biallelic; Sjogren-Larsson syndrome, MIM#	270200); (biallelic; Sjogren-Larsson syndrome, 270200)
- TYMP: green, (biallelic; Mitochondrial DNA depletion syndrome 1 (MNGIE type); Mitochondrial Leukoencephalopathy); (biallelic; Mitochondrial DNA depletion syndrome 1 (MNGIE type), MIM#	603041) PMID:9924029 PMID:10852545
- PEX12: green, (biallelic; Peroxisome biogenesis disorder 3A, 614859; Peroxisome biogenesis disorder 3B, 266510)
- GLRX5: green, (biallelic; Spasticity, childhood-onset, with hyperglycinemia 616859) PMID:30770271
- MEF2C: green, (monoallelic; Mental retardation, stereotypic movements, epilepsy, and/or cerebral malformations, MIM#	613443) PMID:27255693 PMID:20333642
- ABHD16A: green, (biallelic; Spastic paraplegia 86, autosomal recessive, MIM# 619735; Intellectual Disability)
- NDUFS8 (NADH:ubiquinone oxidoreductase core subunit S8): green, (biallelic; Mitochondrial complex I disorders; Leigh syndrome due to mitochondrial complex I deficiency)
- NAXD (NAD(P)HX dehydratase): green, (biallelic; Encephalopathy, progressive, early-onset, with brain edema and/or leukoencephalopathy, 2, 618321) PMID:30576410 PMID:31755961
- OCRL: red, (x-linked; Lowe syndrome,  309000)
- CIC: green, (monoallelic; Mental retardation, autosomal dominant 45 617600)
- SDHAF1: green, (biallelic; Mitochondrial complex II deficiency 252011)
- FDX2: amber, (biallelic; Mitochondrial myopathy, episodic, with optic atrophy and reversible leukoencephalopathy MIM#251900) PMID:30010796
- NOTCH3: green, (both monoallelic and biallelic (but biallelic mutations cause a more severe disease form); neurodevelopmental disorder MONDO:0700092, NOTCH3-related; Cerebral arteriopathy with subcortical infarcts and leukoencephalopathy 1 MIM#125310)
- EIF2B5: green, (biallelic; Leukoencephalopathy with vanishing white matter, 603896) PMID:20301435; (biallelic; Leukoencephalopathy with vanishing white matter, MIM#	603896)
- OCLN: red, (biallelic; Pseudo-TORCH syndrome 1 251290)
- SLC25A1: red, (biallelic; Combined D-2- and L-2-hydroxyglutaric aciduria 615182) PMID:29226520

Panel: Leukodystrophy_Superpanel
Parent terms: is a Neurology and neurodevelopmental disorders
